# KPNYS

Organism: Homo sapiens
Source: Harmonizome dataset DepMap CRISPR Gene Dependency
Set type: cell line
Association: gene-cell line associations by sensitivity of cell line to gene knockdown
Measurement: relative cell proliferation

Neuroblastoma cell line (Cancer Dependency Map)

Genes (1638):
KCNS3, TTC32, ZNF470, ZNF584, C19orf18, NEUROG2, LILRB4, WDR35, ACVRL1, STAB2, RIMBP2, ZNF550, HSPBP1, DNAAF3, KIR2DL3, ZNF586, ACVR2B, ZNF497, ZSCAN1, ZNF581, PBX1, COX6B2, NLRP5, TTYH1, ZNF418,
ZNF264, TARM1, KIR3DL1, PTPRH, ZNF324B, PHOX2B, FCAR, ZNF835, AICDA, KMT5C, ERC1, INPP5F, EBF3, HAND1, ZNF256, TCF4, FAM149A, ZNF544, UBR7, DCAF4L1, ZSCAN4, KIR2DL1, ZNF628, CDH6, NUDT12,
MSRB3, TBX20, ZFP28, MXRA8, FMN2, ZNF784, GP6, NRG4, AGK, KLHL17, SH2B3, ZNF605, ZNF669, ZNF805, PTN, OMG, MAPK8IP3, ZSCAN18, PPP1R12C, ZNF84, LRG1, VSTM1, A1BG, PRSS57, WDR11,
ACAD8, ARHGEF37, ATF6, ACSM2A, KCNT1, MIER2, ZNF460, MBOAT7, IFNA16, SHISA7, CES1, MAP3K10, NLRP8, ATPSCKMT, RBL2, SMOC2, ZNF865, NID2, CHFR, DISP1, RSRC1, CDC42EP5, ADGRL2, LIAT1, ZBTB44,
ATP13A5, NUDT19, ANGPTL7, TMEM63C, ZNF135, PDIA6, MEIS1, CLIP1, MREG, SCCPDH, SYCE3, C5orf22, NADK, LILRB1, HCAR2, HAND2, LGALS13, DTX1, ZNF580, NANOS1, NPR3, AFF4, RNF223, SOX11, MPHOSPH9,
ZNF446, MYL1, CERS5, CDON, RNF2, BMPR1B, MTMR12, ZSCAN22, DEGS2, RHCE, RHD, GALNT9, ARHGAP39, ZNF324, ZNF672, GOLGA3, PSCA, TSPAN17, LILRA5, AMIGO3, ARHGEF10, RGS19, ZNF530, ATAD3A, ZNF329,
MEIS2, RGS7, PUSL1, TNNT1, TMEM238, ZNF664, SYT5, HACE1, SSC5D, PDZD2, ITPKB, ISOC2, NEIL3, AADACL2, PEG3, VPS13A, HPRT1, LENG9, BCL11A, BGN, LYPLAL1, AGBL4, TMEM150B, LDHC, KLHL21,
ZNF8, CELA2B, CMKLR2, PTPN21, FAM209B, HIC2, SDF4, KCTD1, RAB27A, PIM1, SLC33A2, ASCL1, PRTN3, TNFRSF13C, TGM6, EML5, ZNF582, STOX2, XPO4, CD34, CYP24A1, SLC35H1, KDM2B, ARID3C, RGS9BP,
PHETA1, DHCR24, VAMP1, CREBZF, FBRSL1, HLA-DQB2, SMAD4, CNST, PANK3, NAT14, PRKCG, RUBCN, CYP2A6, TRMT10A, ZNF17, TIGD2, SUFU, SDCCAG8, IGDCC4, RNF44, ACRV1, IQCF3, TMC4, RDH13, KCNG2,
LAIR2, ZNF211, ISL1, CDH13, CFHR3, OTOS, ABCB8, SLC24A5, PHOX2A, PLEKHG4B, VWA2, FAM151A, SYNGR3, TMPRSS4, CLEC12B, MSI1, LILRB5, CCDC63, SLC9A3, TMEM120B, BCL2, SLC15A4, TENM3, DPYSL4, IDI1,
KLHL30, CDC42BPA, EPS8L1, LAMB4, LRRC24, METTL26, ACAD10, PITPNM2, CCER2, SLC51A, SPDYA, C6orf120, GPD2, LPCAT1, ZNF579, B3GALNT1, CCDC85C, TMEM116, IKZF5, SRL, ZNF416, CCNP, GLRA3, NUAK2, MDH1,
NLRP2, MROH6, PLXNB2, HUS1B, TBX2, ADAM23, DCLK2, ZNF606, TSNARE1, HTR5A, KIFC2, CADM2, NHERF4, P2RX2, ZNF140, DIRAS1, TGIF2, RNFT2, SLC8B1, EPN1, LRRC27, LUC7L, KCNE5, MMP23B, TMEM213,
ECEL1, TLX3, ZNF71, KRTAP23-1, PROB1, PIWIL1, LRRC14, TOPAZ1, ZFP36, TMEM200B, IGSF9B, HMGB2, CLINT1, C5orf47, BEND4, NELL1, PPP2R5A, SBK2, CPXM1, TAS2R30, GRN, PCGF1, FAM168B, TRAPPC9, MYADM,
EPHA2, AHRR, ZNF320, ARHGEF10L, ZGRF1, NSD2, MYCN, LTBR, RALA, C1QTNF5, EVA1B, NKD2, CCDC160, LAIR1, TGM3, FBXO2, NR1H4, SMAD7, ZBTB45, TUB, PCDHB10, TESC, TIGD5, CELA3A, SLC7A9,
ZYG11A, TRIM52, SLC25A46, ACADSB, APPL2, GPD1L, CHD6, BCL2L2, AGMO, PDCD4, GALP, ZNF132, SCGB3A1, PIEZO1, MAFG, DEFB115, SFTPA1, NKX6-2, CATSPERQ, QKI, IL11, TTC17, TMEM170B, PDE8A, LRRC14B,
BSG, TTC36, ZNF763, HIC1, ZNF554, MAP3K21, NES, GMEB2, RSRP1, ZC3H14, SPP2, TNK1, LKAAEAR1, MPLKIP, RAB40C, CEP162, FIZ1, PATZ1, IFT56, FBXW9, CLSTN3, KDM1A, NMUR1, RAMP1, LMAN2,
CTRC, PAQR5, LCE4A, MPP3, CATSPERE, ULK1, NLRP11, CHRAC1, IQCF5, MYBPH, GFUS, SNAI3, KIT, SELENOO, ASCL2, ARX, BAZ1A, CFAP251, ADAMTS13, KRT37, ICOSLG, PIKFYVE, SPRN, FAM171A1, PPIL6,
SCRT1, AKT3, CCDC106, PEBP1, SLC43A2, ZFP41, JAM3, DPY19L1, WSCD1, SLC30A10, ZNF549, CFAP46, GRM6, VAMP7, TPGS1, DAPL1, ZNF10, TMEM187, PPP1R36, TMEM190, ACAP3, TMEM201, KIR2DL4, SARDH, MIB2,
UMOD, C8orf82, B4GALT7, CCL20, PLSCR5, CBY3, ADGRA1, RAB5IF, ZNF444, HNRNPLL, VAT1, ESPN, B3GNT4, SLC13A2, EMC8, MLC1, CADM1, CPT1B, AOAH, HCAR3, ADM5, SMIM17, DST, DHRS13, PGAM5,
YLPM1, ZNF524, PCDHB1, NKX3-1, IQSEC3, GATA3, GRINA, PUS1, ZNF837, PLXNB3, THEM6, LRRC74A, SMCO4, GLRX, ZNF791, ALKAL2, DHX57, BCOR, ZIM3, DYTN, SMARCAD1, XKR8, DUSP19, TAOK3, KIF26B,
RPH3AL, EPM2AIP1, ASPSCR1, CERK, SHISA6, ZNF707, CCR8, GPR20, ZC3H15, MBD3, ARL8A, RPUSD2, HCN2, WSB2, PLXNA1, SAFB2, TDRD12, TLCD5, MAP1LC3C, SRD5A3, C2orf66, PLB1, NYX, C1orf115, PTPRS,
NPBWR2, DISC1, DDI2, INIP, RBMXL3, CAPN12, WDR20, CD7, TLCD3A, TPD52L2, CHD1, HSPA6, H2BC17, SYNE3, ELANE, HNRNPH2, SNX20, ZNF318, ZNF750, FYTTD1, IPO4, C1orf35, PGAP6, PTPN9, NAGS,
NGLY1, NDFIP2, ALS2, DCAF6, RTL8B, CABP2, VDAC2, ZMIZ1, OPN3, PHOSPHO1, SRCIN1, ECH1, ST3GAL5, POTED, EVPLL, SLC39A4, PDE6G, CCDC88C, ARHGDIG, PRDM15, ZNF692, METTL21A, TMEM276, TNFRSF4, TNIK,
CD300C, NLRP3, ZNF34, DHRS4L2, LIN28B, OPN1LW, MCUR1, HASPIN, CEBPE, USP48, ENO2, TIRAP, STUM, TSPAN32, MINDY3, AIMP2, CROCC, LAMP3, C20orf202, TCF15, STK25, LMTK1, GJB1, TAS1R3, NMNAT3,
HLA-DPA1, CTNND2, MACIR, LMNB2, TUBB2B, IGF2BP1, ATXN2, ARFGEF3, APLN, IL11RA, TCTN2, RBFA, TTC39A, ZC3H7B, DNAAF5, SH2D1A, ZNF250, TACSTD2, VPS26B, CTXN1, DAZL, NAA80, NAPRT, USP2, NUP188,
ZNF471, CAMP, NNMT, NDST1, VPS9D1, ATAD3C, UNG, LACTB, CSMD1, TMEM132B, FAP, ASB10, BPIFB3, BRSK1, GLB1L3, GAMT, PTK6, ABCA7, MUC6, LTC4S, KISS1R, PSMD9, LRRC19, LIN37, DEFB112,
ANKZF1, NT5DC2, KGD4, PGP, LRRK2, CYP11B2, PRDX4, ADAM32, CHRM3, MKS1, ATP13A1, LATS2, PRDM4, NOS1, ADGRE1, ZNF268, NAA38, S1PR5, PUM2, GBX2, MKI67, MAPK15, AGO3, MICALL2, SYNPR,
ZNF548, DVL1, FBXL18, TSHZ2, MAF1, PTRH1, RPH3A, VAT1L, PZP, VWF, GOLGA5, IST1, PDK1, ADGRD1, PLEKHG2, VSTM2L, THBS2, DRC7, RTL9, MYL9, PPP1R16A, TTYH3, ABRACL, LRRC43, C4orf51,
GIT2, RILP, TTC14, FDFT1, SAR1A, TARBP1, TTLL5, ZKSCAN3, TFPT, CRTAC1, RNF135, NPHP4, ZNF776, NEURL2, CCDC39, GJD3, HMCN1, MNT, ZNF134, CLEC4C, P2RX7, GPAA1, BCL9L, PPP6R1, ATAD2B,
PGGHG, ADAM9, PUM1, TEKTL1, RILPL1, FRS2, TPRG1L, UBE2J2, GPR119, ATAD5, TRMT1, ESYT2, TMEM231, ZNF536, FOXQ1, TTLL10, PLA2G5, FBXO21, ZMYM3, ADAM8, FLRT2, LRCH2, KCNQ1, KLRC4, PKDREJ,
DACT2, BEND3, KCNN2, COX16, LHB, RAB24, SLC38A1, GNG4, CITED2, ARPC1A, HSP90AB1, CCL13, ACOT9, ASCL3, ARAP3, MTCL2, SBF2, PECR, HSD11B1L, LRCH3, TDP2, PM20D1, GJC2, PAN3, PHF13,
P2RX1, INO80D, RANBP9, ADPRHL1, ELOVL2, DNAH10, CARMIL1, GRK3, FOXD2, SACK1H, GNPAT, SLC25A2, LAMB3, FBXL13, ANP32A, GRHPR, PKP3, CDH9, PDZD4, SLC12A2, PRMT9, C1orf74, ZNF251, BRINP3, TAP2,
ABI2, AGA, FRMPD4, SEMA6B, FAS, PRR35, ZNF749, PIGK, HTR2A, SCRG1, GORASP1, COMTD1, C2, SIPA1, EBI3, EPB41L1, MIP, PWWP2A, TDO2, MLLT1, CYP4A22, LHX5, RBM23, PI16, STRADB,
NEURL1, AP1M2, GFI1B, TEX11, GPR27, KCNJ3, APC2, FBXW7, EXTL1, EIF3K, CALML4, ESAM, ZMYND11, PPP1R35, SERPINA4, NDUFAF6, AMDHD2, SCNN1D, MMP17, LRRC17, B3GNT7, TTC34, USP3, FBXW4, PTGES,
HDAC5, ABCD4, GLT1D1, NBEA, TECTA, IREB2, SS18L1, TMEM259, DNAJC7, USP17L10, RER1, CARD9, PHF20, CDCA2, KLRC3, SSX7, GMNC, BAG4, GCSAML, ZNF436, WNK3, ROBO4, CSDC2, KIF17, CCDC177,
MAPRE1, CCDC166, PGLS, KLHL27, CRYAB, PDLIM5, FIBCD1, ANKRD27, ERICH6B, RAB32, HPD, A4GALT, SCARF1, HIPK4, PLAGL1, DOCK9, EFNA2, QTGAL, ADAMTS17, SLC27A5, NLGN1, GPR26, FSTL5, NALF1, CCDC158,
EXOC2, ARHGEF2, NEFH, VPS13C, SEL1L3, TMED8, PPP4R3A, MCM9, SERPINA3, LSM14A, UBE2Q1, IFT80, PAQR9, MCF2, KMT2B, STRA8, TYMP, PTK7, ACVR2A, TRIM47, DRC10, MCF2L, KCNA6, DEF8, CALY,
RPS6KA2, ORMDL2, ALG8, NRIP2, SAP30L, RPS6KC1, SMG8, CEP350, AFDN, TNFRSF18, DCLRE1C, XPNPEP1, DTNBP1, WRAP73, TCF12, CABLES2, GPR171, MUC20, CDH10, PPP3R2, VWA1, CCL19, SHROOM2, JARID2, TNNI3,
TMUB1, P2RX4, C8orf33, GSDMD, ZSWIM5, ESCO2, MYEOV, TMEM86B, ZNF517, PLEKHN1, GM2A, PKLR, DYNC2H1, KBTBD3, SLAIN1, MACROD2, NCBP3, SLC38A7, CYBC1, ZNF800, FUBP1, TPTE2, ADCY8, BRICD5, VIL1,
FDXACB1, FUT6, CCDC181, TRIR, ALLC, SPCS1, DMRTA2, APC, ZNF627, NICOL1, RSRC2, TMC6, SEL1L, TROAP, RAD54B, C1QTNF8, ADCK2, ATAD3B, LRIG2, KRTAP10-11, ESPNL, NLGN2, EIF4E1B, MUC5B, ZW10,
KMT5B, PARD6A, GPR35, CACUL1, ANAPC7, TRIP13, MAGEF1, NFAT5, SLC33A1, ASH2L, ARC, ALG10, SLC35A4, SCO2, NUPR2, AFAP1L1, NYAP2, TLR9, PPCS, HSPG2, GLTP, AASDHPPT, LANCL3, PTPN14, HDGFL2,
NBL1, TPPP, TRAM1L1, RANBP3, HOXD11, C3orf80, BRI3BP, SLC45A1, C2orf68, MICAL1, MSANTD2, STX8, SVOPL, CDKN2AIP, CACNA1F, SCARB1, DUXA, VWA8, TRIM28, LMO4, MYL2, PDZD7, FSCN1, ZGPAT, DNAJC19,
EFNA3, ATP5MC2, ECI2, NAA30, MGMT, GXYLT2, PSG5, REXO2, CELA3B, TOR1B, RIT1, STT3A, ZNF891, ZSCAN5A, ADRA1A, PDGFRB, ATE1, IFT70A, AP1S3, SLC35E2B, HPS6, PTP4A3, SECTM1, TMEM185B, IMPACT,
ZIC5, RNF19B, CIMAP1B, RGR, ZNF786, ABR, DYNC1LI1, SURF4, RCC2, HSD17B7, TVP23A, CUX2, IRF2BPL, RNASEH2A, GPBP1, CARD14, GPIHBP1, G3BP1, EPCAM, DPP7, ARID1A, PCSK7, PACSIN2, SERPINB2, LYST,
LRRC59, SLC17A5, DUS4L, ATXN7L3, DCTD, LGALS8, SLC4A1AP, MRGPRX4, SLC5A9, DCP1B, SH3RF1, WDR45B, ATP5IF1, BPIFA2, TNFAIP1, TSPEAR, KIR3DL2, CRACR2A, SLC6A8, PARK7, MFN1, LRRC61, SNORC, TXLNB, SEPHS1,
NLRP12, MAPK12, KPNA2, TMEM175, TRIML1, SOX18, PLA2G7, SLC35F3, ACO1, CHIT1, BCL2L15, WIPI2, MYO1H, TXK, BEST2, SMIM14, CALML6, PDIA4, CEACAM6, GATAD1, RASAL3, SPMIP6, ALG3, C11orf71, XYLB,
PGBDF, TADA2B, TMEM41B, DKK3, HLA-C, TMTC4, IGSF10, MFRP, CLN6, SWSAP1, DLG1, CEP170B, HIGD2A, SIGMAR1, SGSM1, SLC20A1, ABHD11, PRDX2, CAMKK2, GRK7, RHBDF1, DENND6B, EPHA8, MRM3, CALCB,
CTNNBIP1, IGDCC3, FNDC10, RPRML, TMEM102, ARHGEF38, ASB6, TBX1, MTHFR, ZXDC, RAB14, GBE1, FCGR3A, SPMIP3, SPMAP2, ATP2B2, CNTNAP2, CEP290, MIGA2, NRG2, GIPC3, MED12L, AP1S2, GPAT4, UBAP2L,
NPR2, ERICH6, TFAP2E, ZFR, FRS3, SCRIB, TAS2R1, YTHDC2, GFRA4, PACSIN1, NINJ2, DBH, LY6G5B, DNAJB11, LHX4, RHOF, ADAMTS9, MYO18A, CHMP1A, C1QC, IBA57, CPT1A, PLIN4, DNAH1, MAPKAPK5,
FZR1, MAGOHB, EXTL3, PAOX, ZSWIM8, SLC25A51, CREB1, DHX35, LIG1, CACNA1I, NDUFAF4, CREBL2, KDM4E, CYLD, ARMC12, TMEM233, ENPP7, LYPD2, CCL1, NPTX2, ZNF304, HBQ1, LRP4, SP9, KRTAP19-7,
ZSCAN10, TIFAB, KIAA0930, PRLHR, ASB18, G6PD, TENM1, LRRTM2, HADH, WNT5B, GAREM1, ABLIM1, STMN3, TIMM17A, UBE2QL1, XPNPEP2, FBXO17, KRT83, REPS1, ABCB1, GABARAP, SIX6, FAM168A, MAP3K11, ARL2BP,
SUSD4, LMX1B, CSTF2T, CCDC127, TRAK1, DCX, COL23A1, GIMAP2, GPC1, ARTN, ZFP36L2, SPATC1, RINL, TRIQK, SPTBN4, TNF, IQCE, SPPL2C, FMNL3, PDCD6, KEAP1, TCF25, DOK3, BMP1, SAMD11,
ARID4B, SNCB, CGGBP1, PYM1, UBAC2, FOXI2, OSGEPL1, IL40, C17orf75, PRAP1, ZNF124, KCNK13, USP32, FAM131A, ELOVL4, HDAC10, PPTC7, GPR162, HCRT, ADCK5, DUSP29, TBKBP1, PCED1A, ADRB3, SOCS1,
NDUFS7, POLR2M, COMMD10, ZNF563, MED13, LDB1, KRTAP5-5, IFT52, LOC105375355, LTB4R, DOLK, UBE2D1, TBCK, SLC35G5, EIF3L, TENT5C, ATG14, KCNE2, ITSN2, ZNF496, NGB, WAPL, RBM12, TSHZ1, RTN4IP1,
NETO1, C2orf72, EPHA10, EXO1, DNAH14, TMEM151B, NPB, PCDHGB6, TXNDC8, TMEM198, SOX5, LAGE3, RAB1A, VCF2, SOSTDC1, C16orf95, OAS2, DDX1, COMMD5, LIMD2, ALG6, CDIN1, CELA2A, RASAL2, TRIM2,
GABRD, PRICKLE3, CHRNA2, NUDT1, COA6, NOTUM, HEATR3, DPEP1, THAP3, SLC25A1, DPM3, EHBP1, GATAD2B, SLIRP, WDR83OS, ZNF507, KCNC1, KIAA1549, CANT1, SETD2, MAGI1, SAMD4B, CETN1, TMEM89, VMO1,
F8, PIGN, FUT4, PCBD2, AGPAT1, OSCP1, VAV1, OLA1, EFEMP2, EEF1D, TRMT61B, ZMYND8, FAM222B, PRLH, TLR8, GJC3, DSCAML1, HMG20B, MIDN, KRTAP5-2, ADAMTSL5, MFGE8, AADAC, KRTAP5-9, RNF19A,
FASN, TRABD, GTPBP1, ARL5C, VKORC1L1, SRRM2, GALNT2, FLOT2, POU2F3, TNFRSF12A, HES4, ZNF700, ARFGAP1, ARAP1, GIPC2, BICDL2, COL24A1, DIS3L, MALL, ZFYVE19, OPRK1, ANTKMT, SCRT2, NRDC, GREM2,
PM20D2, OCSTAMP, ENPP5, ZNF585B, KLRG2, VSTM5, LRRC63, REEP2, ASB7, PHF23, EGR2, SLC45A4, TPSAB1, LAMA2, TMEM263, FSCN2, FGFRL1, TRMT61A, FAM131C, NAA35, CCDC47, TMPRSS13, MDH2, PUS7, RAB33B,
ATOH7, MTUS2, PXDC1, CCER1, STC1, PRR23B, FANCL, ADGRB3, PRSS37, HSPA14, CSMD3, CHPF, FXYD2, SIRPB1, LCN10, NFU1, HES5, C3orf22, ZAR1, D2HGDH, KRTAP9-6, PIGC, C6orf132, RECK, FBXO31,
UNC119, KLHL13, TMEM240, NDUFV1, GTF2A1L, PARL, DMAC1, MIX23, KRTAP4-9, SLC2A3, FOXE3, TLNRD1, SQSTM1, DOC2A, ZNF775, ABCD1, DFFB, ZBTB18, CRYGD, KSR2, ANOS1, SLC60A2, DEFB132, IFI27L1, VLDLR,
TRMT6, TADA3, RIC8B, CENPX, ADPRS, DNAJC16, FAT1, F12, LGALS16, TACR3, PGM2L1, TSPAN33, PPY, FOXN3, RHOU, AOPEP, FAR2, NFKBIE, PTCHD1, GREM1, PTMS, FARP2, MTA3, H1-8, THOP1,
KCNJ9, LDLR, MVB12B, EPHB6, CEBPD, SLC16A1, TMEM278, VIPAS39, SCIMP, SEC14L5, CXXC5, SLC25A13, MATN2, KRT28, HAVCR1, FANCM, SDHAF1, PDIK1L, FICD, SULT4A1, RPIA, B3GLCT, C1D, SCUBE1, FAM153A,
HSPH1, COA3, ZNF670, CLDN25, CHSY3, IAPP, STAG2, TGOLN2, DDX28, ORC2, SCRN2, GDE1, HLA-DQB1, HOXA10, ABCA2, AQP12B, LCMT1, MYLK4, HPCAL1, APLP2, OTUB2, HSD17B12, KCNQ2, KNTC1, BPIFB4,
H2BC14, ZBTB12, GUCY1B1, ANKFN1, PNRC1, C11orf42, AGPAT4, WDR86, ROPN1L, PRR7, PXMP2, NDP, LILRB2, CYP2W1, NMNAT1, PANX3, HOXC4, ALKBH2, CPT1C, SLC17A2, PNPLA8, JMJD8, EXOC8, KIAA0513, NKAIN4,
KRTAP21-2, AHDC1, PPIP5K1, PHLDA3, DUSP8, SLC35F2, MICOS13, RNF6, FAM174B, WNT4, TMT1A, VAV2, TBC1D2B

Link: https://depmap.org/portal/cell_line/ACH-002261
